Organism: Homo sapiens
Source: Harmonizome dataset DisGeNET Gene-Disease Associations
Set type: disease
Association: gene-disease associations curated from genetic association studies
Measurement: genetic association by data aggregation from genome-wide association and other genetic association studies

Genes (27):
- ADAMTS2 (ADAM metallopeptidase with thrombospondin type 1 motif 2)
- ATP7A (ATPase copper transporting alpha)
- COL1A1 (collagen type I alpha 1 chain)
- COL1A2 (collagen type I alpha 2 chain)
- COL2A1 (collagen type II alpha 1 chain)
- CSF2 (colony stimulating factor 2)
- DIS3L2 (DIS3 like 3'-5' exoribonuclease 2)
- DMPK (DM1 protein kinase)
- DVL1 (dishevelled segment polarity protein 1)
- DVL3 (dishevelled segment polarity protein 3)
- EHMT1 (euchromatic histone lysine methyltransferase 1)
- FANCB (FA complementation group B)
- FZD2 (frizzled class receptor 2)
- LAMC2 (laminin subunit gamma 2)
- MECP2 (methyl-CpG binding protein 2)
- MVD (mevalonate diphosphate decarboxylase)
- MYH7 (myosin heavy chain 7)
- NLRP3 (NLR family pyrin domain containing 3)
- PTDSS1 (phosphatidylserine synthase 1)
- SLC26A2 (solute carrier family 26 member 2)
- SLC2A10 (solute carrier family 2 member 10)
- SMAD4 (SMAD family member 4)
- TBX1 (T-box transcription factor 1)
- TBX3 (T-box transcription factor 3)
- TRIP11 (thyroid hormone receptor interactor 11)
- WNT5A (Wnt family member 5A)
- ZEB1 (zinc finger E-box binding homeobox 1)

Gene set: Hernia
Link: https://www.disgenet.org/browser/0/1/0/C0019270
